CYP26A1 (Homo sapiens): relations recorded in curated interaction databases

CYP26A1 interacts with C3orf52 (BioGRID) [PMID 33961781]; DDX39A (BioGRID) [PMID 32393512]; FBXL13 (BioGRID) [PMID 29348145].